# Airway Remodeling

Organism: Homo sapiens
Source: Harmonizome dataset HuGE Navigator Gene-Phenotype Associations
Set type: phenotype
Association: gene-phenotype associations by automated GWAS curation
Measurement: genetic association by text-mining

Genes (11):
NR4A1 GSTT1 MMP9 GSTP1 ATG5 HMOX1 GSTM1 ACVR1B CDH1 IL13 CHI3L1
